Organism: Macaca mulatta
Source: Gene Ontology annotations
Aspect: biological process
Evidence codes: IEA electronic annotation

Genes annotated directly (1):
- RHOA (ras homolog family member A): involved in, IEA

GO term: beta selection
The process in which successful recombination of a T cell receptor beta chain into a translatable protein coding sequence leads to rescue from apoptosis and subsequent proliferation of an immature T cell.
Identifier: GO:0043366
Parent terms: is a T cell selection; part of alpha-beta T cell differentiation
